# Testis-specific meiotic arrest complex (TMAC)

Organism: Drosophila melanogaster
Source: FlyBase gene groups

Members (6):
aly, Caf1-55, comr, mip40, tomb, topi

Identifier: FBgg0001985
Parent terms: subgroup of Muvb complex groups (MUVB-C)
